Organism: Homo sapiens
Source: ChEA3 tissue library, heart
Content: genes co-expressed with the factor in samples of this tissue

Co-expressed genes (300):
NFYC, GATA4, REPIN1, FNTB, PRPF40B, APBB1, ELAC2, MED24, COQ4, GNAS, TMEM94, ALDH4A1, HID1, PHF21A, MADD, PCIF1, PPP1R26, CHST10, ATP1A1, HDAC6, TRMU, PTH1R, RAPGEFL1, DMAP1, PAN2,
ARHGAP44, SPSB4, FBH1, SOBP, SNTA1, JUP, ZSCAN18, TNNT2, INPPL1, PPP2R1A, TSPOAP1, ZNF76, TRAPPC9, MYO18A, UNC45B, SPRY2, AKAP8L, NUBP1, NAA40, MVB12B, SUGP2, ZNF362, PPP5C, CAP2, ABTB2,
GBA2, SMARCD3, NECAB3, CLCNKB, SREBF2, ARHGEF11, NFRKB, GPS1, ACP6, ATP5F1B, SAMM50, MARK2, RNF31, MBD1, TJAP1, MAGEF1, MTFR1L, RALYL, PANK4, GGA2, SNX15, GABBR1, CLCNKA, IFT27, CRLS1,
EBF4, KLHDC3, BAP1, PRDX2, PHF2, SLC29A2, SGF29, MASP1, TPM1, ZNF276, FBXO42, HDAC5, ZXDC, TAB1, RAB5B, DDX51, POLM, SLC20A2, MAPRE3, NELFCD, ENTREP1, ATG16L2, RANBP10, ARF1, DCAF5,
ERBB2, EXTL3, IL11RA, ZNF692, COLGALT2, DDX24, DCAKD, DHX30, ZNF467, FOXJ2, DAB2IP, TMEM201, MED12, DPH7, CASP9, MAPK8IP3, POMGNT1, MATCAP1, LPCAT4, C8orf33, ACTR1B, RCSD1, NKIRAS2, ATP1B2, CMTR1,
TSPAN18, PRKCH, GATA6, POLL, RNF5, INPP5E, ARPIN-AP3S2, ACAD8, ENO3, JPH2, ALKBH5, B4GAT1, FAM3A, SPEG, ZNRF3, PKP2, LBH, ARK2C, BEX4, TRAP1, YJEFN3, PYGO2, PARP6, GPI, DNM2,
CPSF7, RTN4RL1, PTOV1, MAN1C1, PDXP, RAB11FIP3, FAHD2B, STX16-NPEPL1, HCN4, PFKP, CREM, KIAA0319L, PPFIA4, MMP15, ZNF853, HEXD, TCEA2, STRADA, UBE2O, CBFA2T2, GTF3C1, GORASP1, CORO6, ACAD9, HK1,
ACTR1A, PSMB7, KAT5, ATP1B1, FHIP1B, RBFOX2, PAF1, AIFM1, FAHD2A, PACS2, PBX3, LTBP1, RGS12, FRAT1, MEIS2, TUB, ULK3, KAT2A, PPP1R14C, TBC1D13, AAMP, PI4KA, ARAF, DNAJA3, ILKAP,
CABLES2, RALGDS, NEURL2, DENND5A, LRCH4, SLC30A3, PYGB, TSPYL4, AL365181.1, PPP1R13B, RHOT2, ZNF346, RPRD1B, ZNF592, HMGN3, TMC6, EIF2B5, ZNF444, SCRN2, GALT, PRDM16, BCL9, KLHDC9, CTBP1, CASZ1,
TARS2, COG4, PNMA8A, XPO7, SRF, ZFYVE21, TCHP, COQ8B, DENND4B, UBTF, ROGDI, ADRA2B, MTSS1, VPS45, CLK2, RAD23A, WDR6, FCSK, ELP3, ZSWIM5, BBS1, CRIP2, CADPS, TRAPPC12, TMEM161A,
NISCH, ANKZF1, BAG6, TOP3B, TMEM121B, ZER1, IGSF3, CDK5RAP1, POLRMT, PEX19, UBE2L6, R3HCC1, BCAT2, PDE1B, GIPR, SGSM3, AAAS, CHERP, SORCS1, TPI1, P4HTM, PLA2G4B, ZNF446, UNK, DNAJA2,
ERAL1, PPP1R3F, EPHX2, MTHFSD, MOAP1, MED29, SGPP2, LIX1L, PDK2, GALM, QARS, BCKDHA, CTNNBL1, THRA, TMEM53, PPIL2, RXRG, PKDCC, PHF12, TUFM, SLC25A42, PLAAT1, OBSL1, SAT2, ATP6V1G2

Transcription factor: SCMH1 (Scm polycomb group protein homolog 1)
